ZNF430 (zinc finger protein 430)
Homo sapiens, ChEA3 tissue library, heart

Content: genes co-expressed with the factor in samples of this tissue

Co-expressed genes (300):
GPALPP1, ZBTB8A, CENPC, HELB, AKAP5, ZNF708, AGO3, ZBTB8B, ZKSCAN3, MEIOC, ZNF788P, SLC60A2, USP8, ASB3, SMAD2, BDP1, TMEM213, ZNF557, CSPP1, ARID2, ATAD2B, MRPL42, ICE2, MDM4, ZNF451,
NIPBL, ZNF562, HNRNPA1P54, KIR3DX1, TRMT10B, ZNF207, BCL2L14, ZNF426, PDE6A, PHC3, MTPAP, PDS5B, CEP350, CDKAL1, HOOK3, ZNF268, ZNF431, TMEM33, ZNF26, RNFT2, ZNF527, ZNF85, ZNF101, ZNF483, ZBED6,
MBD5, SETD2, ZNF587, RNF168, NOL9, SCAF8, ZNF644, RP11-169L17.3, HINFP, RPS20P22, ZNF552, ZNF660, ZNF714, EMC3-AS1, OTULIN, CHD2, GDAP2, RAPGEF6, ZNF445, RP11-536C10.3, RUFY3, AHCTF1, SRFBP1, SPATA6L, TCEANC2,
MRPS17P1, BTBD7, ZNF141, DICER1, ZNF236, ZNF595, UBN2, NPFFR1, LIFR, SAG, ZNF551, PIK3C3, SCYL3, LINC02898, TNRC6B, PLCB1, LRRC57, LIN54, ZNF3, MSL2, STK3, UTP20, TRAPPC2, RP11-503N18.5, ANKRD17,
ZNF737, ZNF107, ERCC6L2, RP5-1198O20.5, RBM26, SENP5, SYNRG, EMSY, LATS1, JMJD1C, CYP4F8, CENPP, ZNF726, ZNF254, MPHOSPH9, XRCC2, ESCO1, CCDC122, PRRG4, TLK2, GYG2P1, SHISA9, KLRD1, MOGAT3, CACUL1,
SPICE1, PCDHA4, SMG1P3, NUP155, ELF2, ARFGEF1, PPIAL4G, KCNG4, SENP7, MTRFR, BMPR1A, ZNF507, SRD5A1, SPATA6, CYB5R5, EBLN2, ANGEL2, PTBP3, ECD, RUFY2, TRABD2A, GK5, KIN, RP11-454F8.2, ZNF623,
ZNF678, FIRRM, ZNF669, TADA2A, CLHC1, SLX4IP, ZNF460, ZNF721, TUT4, KRABD5, DNAJB7, FAM227A, CRX, REV3L, TBC1D32, AKR7L, OR7D2, SMC5, ZFP82, MAP3K2, ZNF7, AC073333.1, KMT2A, RAD54L2, TMEM212,
NAA16, ZNF43, TAMM41, CTCFL, UTRN, MITD1, CEP43, RANBP2, AL365202.1, MAGI3, KANSL1, CHAF1B, FAM135A, ZNF548, GON4L, INVS, AL023806.1, MLH3, MED13, RP11-474L11.5, UBXN7, SETX, QSER1, REST, RP11-382D8.5,
DDX52, TMED8, TTC39B, NPAT, CA5A, MED17, MYO9A, ZNF681, HIVEP1, BIRC6, ZNF124, WAPL, ZFP14, ZNF99, POFUT3, ZNF462, NUFIP2, INSYN2A, RSBN1, RBM28, SLC52A1, KRIT1, ZNF674, PWWP2A, EXOSC6,
LRP6, SLC25A21, MCM8, DENND4C, AKR1B15, UBR5, CREG2, TNRC6C, MAPKAPK5, UGT1A1, BPTF, RFX3, CHD6, FAM221A, TMEM192, ZNF780A, MLANA, CCDC30, LARP1B, ZBTB25, WDFY3, MKLN1, ZNF791, WDFY2, TBC1D8B,
GPATCH2, METTL8, METTL25, KMT2E, ATP6V0A2, LIN7C, SUDS3, PAXIP1, GXYLT1, HAP1, CHD9, SECISBP2, RP11-397P13.6, POU2F1, RP11-274B21.1, MCM9, ZCCHC4, BLTP3B, NUP153, ARID4B, ZPR1, ZNF519, ZSCAN25, ACSBG1, ZGRF1,
POU5F2, RP11-216N14.7, RP11-382A20.3, VPS13B, KMT2C, ZNF852, RBL1, VEZT, C4BPB, CCL22, C2orf81, PHACTR4, ODCP, ZNF850, TJP1, PDZD8, NRIP1, ZMYND8, MAS1, CYP3A43, TOPBP1, MAPK8, AGO1, CNKSR3, ZNF250
